Organism: Caenorhabditis elegans
Source: Gene Ontology annotations
Aspect: biological process
Evidence codes: IDA direct assay; IMP mutant phenotype

Genes annotated directly (7):
- cdc-48.2 (Transitional endoplasmic reticulum ATPase homolog 2): involved in, IDA (has input ubxn-2) PMID:23649807
- ldb-1 (LIM domain-binding protein 1;LIM interaction domain-containing protein): involved in, IMP PMID:21115607
- lin-56 (Protein lin-56): involved in, IMP (has input lin-15A; happens during embryo development) PMID:21196525
- lpin-1 (LNS2/PITP domain-containing protein): involved in, IMP PMID:19494126
- rmh-1 (RecQ-mediated genome instability protein 1 homolog): involved in, IMP PMID:34252074
- rmif-2 (RecQ-mediated genome instability protein 2 homolog): involved in, IMP PMID:34252074
- sop-2 (Polycomb protein sop-2;SAM domain-containing protein): involved in, IMP (has input sop-2; has input sor-1) PMID:16501168

Further genes annotated to more specific terms (52):
akir-1, C37C3.12, daf-16, daf-18, daf-2, daf-28, dkf-2, F23F1.5, F42A6.6, F53B2.5, ftt-2, ifa-1, ifa-3, ifa-4, ifb-1, ifb-2, ifc-1, ifc-2, ifd-1, ifd-2, ifp-1, ima-1, ima-2, ima-3, imb-1,
imb-2, imb-3, lmn-1, mua-6, npp-1, npp-10, npp-11, npp-13, npp-14, npp-15, npp-16, npp-19, npp-2, npp-20, npp-3, npp-4, npp-5, npp-6, npp-7, npp-8, par-5, ran-1, ran-4, sir-2.1, sma-6,
tsr-1, unc-83

GO term: protein localization to nucleus
A process in which a protein transports or maintains the localization of another protein to the nucleus.
Identifier: GO:0034504
Synonyms: protein localisation to nucleus; protein localization in cell nucleus; protein localization in nucleus
Parent terms: is a protein localization to organelle
Child terms with annotated genes: protein import into nucleus (34); maintenance of protein location in nucleus (5); protein localization to nuclear envelope (17)
